Organism: Homo sapiens
Source: Enrichr library Jensen DISEASES
Set type: genes associated with a disease
Resource: http://diseases.jensenlab.org/

Genes (14):
- AKAP13 (A-kinase anchoring protein 13)
- ATP11A (ATPase phospholipid transporting 11A)
- CTNNA3 (catenin alpha 3)
- DEPTOR (DEP domain containing MTOR interacting protein)
- DPP9 (dipeptidyl peptidase 9)
- DSP (desmoplakin)
- DUSP23 (dual specificity phosphatase 23)
- FAM13A (family with sequence similarity 13 member A)
- IVD (isovaleryl-CoA dehydrogenase)
- MAPT (microtubule associated protein tau)
- MUC2 (mucin 2, oligomeric mucus/gel-forming)
- NOTCH4 (notch receptor 4)
- STN1 (STN1 subunit of CST complex)
- TERT (telomerase reverse transcriptase)

Set: Interstitial lung disease
